microRNA set: CAUGUCG
Species: Arabidopsis thaliana
Database: miEAA, miRBase Seed family mature

microRNAs (1):
ath-miR868-5p
